Transcription factor: ATOH7 (atonal bHLH transcription factor 7)
Species: Homo sapiens
Database: ChEA3 tissue library, hematopoietic
Content: genes co-expressed with the factor in samples of this tissue

Co-expressed genes (300):
OR10AG1, RP11-548K12.3, OR5AC2, OR5AL1, RP11-79M21.3, RP4-724P12.2, RP11-118H4.3, CXCL1P1, CLDN25, RXFP3, RP11-456A14.1, EIF5P2, PTGES3P5, UBTFL3, SPEM2, RP11-44N17.2, RP11-667M19.5, AF238378.7, ELL2P3, RP11-223J15.2, WNT8A, MARK2P4, ST6GALNAC2P1, OR2AL1P, MTCO2P5,
RP11-561N12.8, DEFB123, RP11-515C16.7, RP11-25D10.2, MPC1L, OR4A18P, PIGPP4, RP4-666O22.3, RP11-379J13.1, OR4K6P, HNRNPA1P37, RP11-428I12.1, PRAMEF30P, RP11-268P4.2, AC000111.4, RP11-810H18.1, RP11-616K6.1, RP1-217P22.2, PGAM1P13, RNF138P1, AC009274.6, LYZL4, OR51A4, LIPF, RP11-548K12.5,
RP11-1037D22.1, FRG2FP, RP11-397K18.1, TRIM63, OBSCN-AS1, VN1R4, AC073135.3, KRTAP2-2, RP11-787P24.4, AC060834.2, LCE2B, RSPH1, RP4-736I12.1, ADAM7, ZNF592, RP11-104H15.12, RP11-96F8.1, PATJ, RP11-68D16.2, RP11-429A20.2, RP11-174C7.1, FUNDC1, ACOT12, THAP12P4, FAM90A27P,
RP11-101E19.7, TLL1, TRUB2, WIZP1, NOP56P2, EFCAB10, COX6CP6, LLNLF-18A12.1, MTCL3, RP11-28B23.1, YAP1P1, TUBA5P, CFL1P8, GAPDHP15, AGTR2, DBX1, OLA1P1, RP11-1348G14.6, RP11-139G7.1, TEX47, TXNDC12, HMGB3P27, RP11-1081L13.3, HMGB3P4, MYH13,
OR10D5P, BSNDP4, RP11-339F13.2, FTLP3, MAP2K5, ST13P14, CALHM4, KRTAP13-4, KRTAP7-1, RP11-440D17.2, DMRT2, RP11-195C7.2, AC079355.1, SEBOX, ASIC5, RNF138, CROCCP3, NAA10, ICE2P2, HSD3BP1, HPRT1P3, CLN6, SRCIN1, GDPGP1, RPS20P22,
CA10, TAS2R63P, SAGE4P, CCS, OR11H13P, BIRC8, CDYL2, OR8U3, PPEF1, ECPAS, CTD-2521M24.4, RP11-129H15.1, RP11-676F20.2, TEX38, AC090505.5, RPL32P33, ZSCAN31, SHQ1, ZNF800, OR52Y1P, CHN2, SPOCD1, PRDM4, ZNF414, ADAM2,
FRG2LP, OR51M1, RHOT1P3, EPPIN, RP11-307A17.2, PDLIM2, YBX1P6, FAM177A1, TEX11, DBNDD1, KYNUP2, GAPDHP24, ARHGAP29, REXO1L12P, RP1-188K17.2, TRIM49B, COX6CP15, SP100, MED15P6, MTND1P27, RP11-401N16.2, H2ACP1, SNRPBP1, NLRP2B, COQ6,
IL20RB, DYNAP, RP11-555K12.2, RPL23AP71, RPSAP40, MYO5BP1, TAF5, TTL, CPA4, PARP1P1, OR4N2, TRGVB, VDAC1, HMGCLL1, RP1-276J11.2, AC008914.1, RP11-269G24.8, DSG4, HMGB1P18, PECR, AACSP1, RP11-760D2.12, RAB1C, CYP2C18, MYH6,
MIGA1, KNOP1, RP11-561N12.1, CTD-2516K3.3, PEX7, FRG2DP, KCND3, CFAP54, RP11-296E7.1, ZNF667, TIAM2, PEX13, RP11-566K19.8, PDILT, TRPM6, CCDC162P, WWTR1, MGLL, GJC1, THOC7, RP11-468N14.1, SLC32A1, OR4A14P, DEPDC1B, KNOP1P4,
AC093826.1, GVQW1, HMGB1P12, SPATA31D4, CYLC1, MVB12A, ABTB3, PIP5K1A, GSDMB, DLK2, RPS4XP10, TMC2, C1orf185, MBL2, RPL31P50, WDR27, AC104651.3, CIMIP5, PPP1R2P6, CARS2, C6orf141, CHEK2, ETF1P2, OFD1P6Y, EMC3-AS1,
LRFN2, ERH, SMG1P3, MMP21, CLEC4C, RP5-878I13.1, CDH15, CRHR2, ACSM2A, EXOSC1, CTCFL, GP5, SLC22A8, CHDH, CH17-60O17.11, IGHVII-44-2D, PDSS1P1, ZCCHC9, ABRAXAS1, MRPS31P5, RPSAP33, SLC4A8, CATSPER2, ELAVL2, UMOD,
SLC6A5, CATSPER2P1, GAPDHP34, INSYN1, ANKRD30BP2, RP11-204E4.4, RP11-1084J3.1, CCDC122, PIK3R3, MOG, XDH, CRISPLD2, ATP5MFP3, DSTYK, SLC2A2, FNDC3A, RP11-210N13.1, CD226, CNTNAP1, LINC02210, SH2D4A, ZNF556, MUC20, AC093716.1, RP5-1063M23.3
